Organism: Homo sapiens
Source: Harmonizome dataset DISEASES Text-mining Gene-Disease Association Evidence Scores 2025
Set type: disease
Association: gene-disease associations from automated text-mining of biomedical literature
Measurement: association by text-mining

Genes (167):
ANKH ALPL SLC12A3 ENPP1 IL1B NLRP3 CASP1 CRP PTH AP2S1 CASR IL18 IL1A NLRC4 CLCNKB ACAN PPA1 NLRP1 MEFV IL1R1 HFE PYCARD AIM2 GNA11 IL6
FXYD2 TNF TRPM6 ENPP3 MGP COMP TNFRSF11B PRTN3 IL1RN PSTPIP1 PHOSPHO1 NLRP12 MMP3 MMP13 BSND COL2A1 KCNJ1 TNFSF11 CASP5 PPA2 CTSB GCM2 PANX1 RUNX2 BGLAP
CLCNKA MYD88 CXCL8 MVK NOD2 SPP1 CILP TLR2 ALB NAIP ADAMTS5 GSDMD XDH NEK7 AGBL2 TGFB1 SLC12A1 BMP2 PRG4 FGF23 IL1RAP PHEX IAPP SYK SLC20A1
TLR4 NLRP6 IL17A CLDN16 TRPV5 REN CARD8 POMC IFNG CIITA SLC29A1 RSPO4 ENPP4 CARD18 IL18BP SLC2A9 HJV COL10A1 AHSG SLC40A1 NLRP7 ATP12A ATP4A ALPP IBSP
TFR2 PTHLH CDC73 IL10 ADH4 PPP2R2D KL SP7 SOST ADAMTS4 TXNIP NLRP10 UCMA MLKL SLC22A12 ABCC6 ADAMTS3 GDF5 CSF3 IL33 HAMP COL11A2 COL1A1 CKM CP
IL18RAP CKMT2 CKMT1B CKB IL38 MYO1E NLRP4 BMP6 INS COL9A1 ADH1A IL36R PTGS2 SOX9 IGF1 ACP5 P2RX7 PTH1R IL18R1 TNFRSF1A IL36RN CTSK ELANE GALNT3 SLC34A1
CSF2 SLC22A9 B2M GPT COL6A1 MMP1 CD4 ENPP5 CCL2 STX16 ESX1 SLC22A11 NFKB1 CTSS ENPP2 IL37 CASP8

Gene set: Chondrocalcinosis
An arthritis that has_material_basis_in the accumulation of salt crystals located_in joint. (Human Disease Ontology, DOID_1156)
